GO term: mitotic spindle microtubule
Species: Candidozyma auris
Database: Gene Ontology annotations
Description: Any microtubule that is part of a mitotic spindle; anchored at one spindle pole.
Identifier: GO:1990498
Parent terms: is a spindle microtubule; part of mitotic spindle
Child terms with annotated genes: mitotic spindle polar microtubule (1)
Aspect: cellular component
Evidence codes: IEA electronic annotation

Genes annotated directly (2):
- B9J08_005136: located in, IEA
- B9J08_002403: located in, IEA

Further genes annotated to more specific terms (1):
B9J08_003034
